Organism: Candida albicans SC5314
Source: Gene Ontology annotations
Aspect: molecular function
Evidence codes: IBA biological aspect of ancestor; IEA electronic annotation

Genes annotated directly (2):
- CAALFM_C302840WA (RNA-binding protein): enables, IBA
- CAALFM_C103180WA: enables, IEA; IBA

GO term: lipoyl(octanoyl) transferase activity
Catalysis of the reaction: L-lysyl-[protein] + octanoyl-[ACP] = H+ + holo-[ACP] + N6-octanoyl-L-lysyl-[protein].
Identifier: GO:0033819
Synonyms: lipoate/octanoate transferase activity; lipoyl (octanoyl)-acyl carrier protein:protein transferase activity; lipoyl (octanoyl)-acyl-carrier-protein-protein N-lipoyltransferase activity; octanoyl-acyl carrier protein-protein N-octanoyltransferase activity; octanoyl-acyl-carrier-protein-protein N-octanoyltransferase activity; octanoyl-acyl-carrier-protein:protein N-octanoyltransferase activity
Parent terms: is a acyltransferase activity, transferring groups other than amino-acyl groups; is a catalytic activity, acting on a protein
